Organism: Caenorhabditis elegans
Source: WormBase phenotype annotations

Genes whose perturbation gives this phenotype (31):
- zig-11 (Ig-like domain-containing protein): (RNAi) WBPaper00025054
- saps-1 (Serine/threonine-protein phosphatase 6 regulatory subunit): (RNAi) WBPaper00025054
- spn-4 (RRM domain-containing protein): (RNAi) WBPaper00025054
- fbxa-59 (F-box domain-containing protein): (RNAi) WBPaper00025054
- car-1 (Protein LSM14 homolog car-1): (RNAi) WBPaper00025054
- C39B5.2 (F-box domain-containing protein): (RNAi) WBPaper00025054
- ntl-3 (NOT2/NOT3/NOT5 C-terminal domain-containing protein;Not3 domain-containing protein): (RNAi) WBPaper00025054
- cct-7 (T-complex protein 1 subunit eta): (RNAi) WBPaper00025054
- paa-1 (putative serine/threonine-protein phosphatase PP2A regulatory subunit): (RNAi) WBPaper00025054
- F16B4.5 (Heterogeneous nuclear ribonucleoprotein A1): (RNAi) WBPaper00025054
- inx-14 (Innexin-14): (RNAi) WBPaper00025054
- rps-27A (Ubiquitin-like protein 1): (RNAi) WBPaper00025054
- ned-8 (Ubiquitin-like protein NEDD8): (RNAi) WBPaper00025054
- ooc-3 (Chloride channel CLIC-like protein 1): (RNAi) WBPaper00025054
- elc-1 (Elongin-C): (RNAi) WBPaper00025054
- tomm-40 (Mitochondrial import receptor subunit TOM40 homolog): (RNAi) WBPaper00025054
- div-1 (DNA polymerase alpha subunit B): (allele) WBPaper00003469
- pph-4.1 (Serine/threonine-protein phosphatase 4 catalytic subunit 1): (RNAi) WBPaper00025054
- dcn-1 (Defective in cullin neddylation protein 1): (RNAi) WBPaper00025054
- F25H2.4 (MPN domain-containing protein): (RNAi) WBPaper00025054
- iff-1 (Eukaryotic translation initiation factor 5A;Eukaryotic translation initiation factor 5A-1;Translation elongation factor IF5A C-terminal domain-containing protein): (RNAi) WBPaper00025054
- rab-5 (small monomeric GTPase): (RNAi) WBPaper00025054
- cul-2 (Cullin-2): (allele) WBPaper00003469
- zyg-11: (RNAi) WBPaper00025054
- H06I04.3 (Putative rRNA methyltransferase;rRNA methyltransferase): (RNAi) WBPaper00025054
- ppfr-4 (Serine/threonine-protein phosphatase 4 regulatory subunit ppfr-4): (RNAi) WBPaper00025054
- let-70 (Ubiquitin-conjugating enzyme E2 2): (RNAi) WBPaper00025054
- plk-1 (Serine/threonine-protein kinase plk-1): (RNAi) WBPaper00025054
- T05G5.17 (ncRNA): (RNAi) WBPaper00025054
- znf-593 (Zinc finger protein 593 homolog): (RNAi) WBPaper00025054
- nhx-4 (Sodium/hydrogen exchanger): (RNAi) WBPaper00025054

Phenotype: complex phenotype early emb
Population of unhatched eggs exhibit a complex combination of defects that do not match other class definitions.
Identifier: WBPhenotype:0001011
Parent terms: is a other abnormality early emb
